mc1DR
Caenorhabditis elegans, WormBase anatomy annotations

Pharyngeal marginal cell

Identifier: WBbt:0004300
Parent terms: is a mc1

Genes expressed here (1):
- cyp-33E2 (CYtochrome P450 family): WBPaper00038127

Genes expressed here: enriched, WBPaper00061340 (300):
T12E12.6, frm-2, F43G6.16, slc-30A5, ncr-1, spig-16, R09D1.12, plpr-1, gly-5, prmn-1, aaim-1, srh-141, W01C8.5, ceh-2, M01H9.2, K01C8.2, F33G12.6, dnj-27, F53A10.2, F26E4.7, F41C3.8, cars-1, spi-1, trap-1, K04G2.12,
F09E10.6, itm-2, F49E10.2, K10D3.4, T09B4.4, Y9D1A.2, nhr-168, K02E10.6, fbxc-38, nrfl-1, eya-1, Y46G5A.7, sec-61.A, nhr-173, igcm-1, T12G3.4, F26F2.8, srlf-35, hyl-1, gpa-4, gsr-1, ptr-19, nhr-186, F56D2.2, F11E6.8,
H14N18.4, W05B2.2, Y57G11B.2, cdh-8, ttr-54, R05D7.7, F13A2.1, lron-1, phg-1, fkh-6, nhr-129, ttx-1, Y47G6A.32, str-173, dnj-24, B0303.7, F52F10.2, sssh-1, Y37E11AM.3, dsl-7, T22C1.11, ZK742.4, bath-10, F17A9.4, C06B8.7,
Y67D8C.9, ZK863.8, eyg-1, sec-61.B, D1022.4, rfk-1, smoc-1, pqn-73, sec-61.G, C34B2.11, F08C6.5, hsp-3, src-2, C05A9.2, hgap-2, trap-3, C45B11.6, pitr-6, aat-1, inx-6, nhr-66, T27F6.6, decr-1.2, let-522, nhr-201,
kin-33, nhr-35, tram-1, cest-35.1, ZK265.7, vav-1, Y51H7C.10, fbxc-25, F53B3.3, C23H3.9, M04D5.3, F56C9.8, pes-4, igcm-3, fbxb-91, rfip-2, enpl-1, sulp-3, ZC443.4, T14G8.3, F30H5.3, agr-1, dhs-25, tag-272, F35H10.10,
K10H10.12, sec-62, vacl-14, ztf-16, trap-4, nhr-194, fre-1, Y73F4A.2, sph-1, rhgf-3, nhr-182, Y49A3A.4, hsp-17, F59D12.2, ceh-34, par-3, sptl-2, T03F7.7, let-413, M04C9.3, miga-1, cnp-2, F09B12.7, pax-1, pdi-1,
T22A3.6, T21G5.1, nas-6, dhc-1, C47D12.4, C05G5.5, Y45F10D.2, nhr-131, F43C11.10, R01E6.2, F28B4.4, F26F12.4, pha-4, M03D4.4, Y17G9A.4, lam-3, txt-12, sec-16A.1, mig-13, tbc-3, ckb-2, F07C3.9, F56D2.3, srlf-27, F16F9.1,
C53B7.3, hum-2, ckb-4, ina-1, W01C9.1, egl-18, vpat-1, ntl-2.2, kpc-1, T28C6.3, Y59C2A.2, lgx-1, nfki-1, F56A8.9, Y70C5C.1, rabr-1, ret-1, srdf-2.2, zmp-2, R05H5.7, trhr-1, ZK131.11, inx-10, cest-17, chts-1,
Y46G5A.8, tsn-1, nspg-1, lrpc-1, tsp-16, ncam-1, gldi-7, smp-1, cdh-5, C14B9.2, gadr-3, mam-1, crld-1, tig-2, F57B1.6, gfi-2, ceh-45, sma-5, F59B10.3, M110.10, F28F5.6, C18B10.6, apr-1, nspb-11, K03A11.6,
C14B1.2, C10B5.3, K06A4.7, igcm-4, acd-5, D2005.6, sup-37, nhr-44, B0302.5, Y61A9LA.7, F01F1.15, Y43E12A.2, R07B1.9, C54E4.4, kin-36, nspg-5, ham-2, K11H12.5, C30G12.1, gpn-1, ugt-57, R09E10.5, F52E4.5, C04A2.15, ZK836.3,
ZK899.2, T16G12.8, elo-6, ajm-1, C53C11.2, magu-2, eps-8, T02E9.5, F22F4.9, crp-1, inx-3, peb-1, nsph-1.2, ZK262.2, nhr-203, lhfp-4, dhs-16, nmgp-1, ddr-2, gst-3, C53C11.5, dve-1, scd-1, F07H5.13, spp-22,
lgc-27, npr-41, tns-1, rsf-1, T24F1.7, dao-6, pdi-6, M153.5, ergi-1, F14B4.1, Y65A5A.1, nas-33, Y34B4A.4, ctg-2, Y66D12A.24, zig-4, lgc-11, spin-2, F47G9.4, ceh-53, F55A11.1, K11G12.6, nhr-206, kal-1, nhr-130
